blood vessel endothelial cell migration
Mus musculus, Gene Ontology annotations

The orderly movement of an endothelial cell into the extracellular matrix in order to form new blood vessels during angiogenesis.

Identifier: GO:0043534
Parent terms: is a endothelial cell migration
Child terms with annotated genes: cell migration involved in sprouting angiogenesis (24); blood vessel endothelial cell migration involved in intussusceptive angiogenesis (1)
Aspect: biological process
Evidence codes: IEA electronic annotation; IMP mutant phenotype; ISO sequence orthology; ISS sequence or structural similarity; NAS non-traceable author statement

Genes annotated directly (11):
- Adam8 (a disintegrin and metallopeptidase domain 8): involved in, NAS PMID:19003792
- Amot (angiomotin): acts upstream of or within, IMP (results in movement of blood vessel endothelial cell) PMID:17699752
- Apoa1 (apolipoprotein A-I): acts upstream of or within, IMP PMID:16339487
- Cdh5 (cadherin 5): involved in, IEA; ISO
- Emp2 (epithelial membrane protein 2): involved in, ISS; IEA; ISO
- Gpx1 (glutathione peroxidase 1): acts upstream of or within, IMP (results in movement of endothelial cell) PMID:16373599
- Myh9 (myosin, heavy polypeptide 9, non-muscle): involved in, ISS; IEA; ISO
- Ptk2b (PTK2 protein tyrosine kinase 2 beta): involved in, ISO
- Scarb1 (scavenger receptor class B, member 1): acts upstream of or within, IMP PMID:16339487
- Sox18 (SRY (sex determining region Y)-box 18): involved in, IEA
- Vhl (von Hippel-Lindau tumor suppressor): acts upstream of or within, IMP (occurs in cardiovascular system; results in movement of blood vessel endothelial cell) PMID:16537898

Further genes annotated to more specific terms (24):
Adtrp, Akt1, Clec14a, Ctnnd1, Efnb2, Egr3, Ehd4, Ephb4, Fgf2, Gpld1, Grem1, Itgb1, Lemd3, Mia3, Micall1, Mmrn2, Nr4a1, Nrp1, Pacsin2, Pik3r3, Robo1, Slit2, Srf, Vegfa
